Organism: Homo sapiens
Source: UniBind robust binding sites (part 3 of 6)
Method: ChIP-seq peaks with a well-placed motif match, within 1000 bases of a transcription start site; from most of the collection's experiments

Genes with a site, most supported first, continued:
NCAPG, DCAF16, ENSG00000289902, DHX15, SEPSECS, ENSG00000281501, ZCCHC4, TBC1D19, AL136537.1, TBC1D1, TLR1, N4BP2, LINC02265, RBM47, APBB2, SLAIN2, DCUN1D4, CLOCK, EXOC1, ENSG00000283156, ENSG00000290817, SULT1D1P, FDCSP, RUFY3, AC009570.1,
CXCL8, CXCL1, G3BP2, CXCL11, RPL36P8, SEPTIN11, ENSG00000289586, CCNG2, PRDM8, PRDM8-AS1, RASGEF1B, ENSG00000284516, LOC124900890, ENSG00000250325, LIN54, GPAT3, AFF1, ENSG00000284968, NUDT9, PPM1K, PPM1K-DT, PDLIM5, BMPR1B, LAMTOR3, PPP3CA,
SLC39A8, PPA2, NPNT, TBCK, AIMP1, PAPSS1, SGMS2, RPL34, RPL34-DT, OSTC, CASP6, AP1AR, ENSG00000260526, NEUROG2-AS1, NEUROG2, CAMK2D, SNHG8, SNORA24, ANXA5, FGF2, LARP1B, LOC101927259, JADE1, EEF1A1P35, NDUFC1,
NAA15, ENSG00000145391, ELMOD2, IL15, USP38, USP38-DT, AC097658.3, OTUD4, SMAD1, ENSG00000151611, ZNF827, AC092435.1, TMEM184C, ENSG00000251298, FHIP1A, MND1, TMEM131L, ETFDH, C4orf46, FNIP2, CBR4, ENSG00000251445, SH3RF1, NEK1, GALNT7,
GALNT7-DT, LOC100419741, ENSG00000249084, AGA, ING2, ING2-DT, TRAPPC11, RWDD4, ENSG00000271538, CENPU, ACSL1, MIR3945HG, LINC01093, SLC25A4, ENSG00000250971, LPCAT1, RN7SKP73, MED10, ENSG00000287031, TENT4A, CCT5, ATPSCKMT, MARCHF6, ENSG00000250106, TRIO,
MIR4637, ZNF622, ENSG00000289112, RNU6-909P, ZFR, DNAJC21, EGFLAM-AS4, OSMR, ENSG00000249740, RICTOR, ENSG00000289196, LINC00604, TTC33, RPL37, OXCT1, ENSG00000248668, ANXA2R-AS1, NIM1K, C5orf34, AC114956.1, MRPS30, MRPS30-DT, MOCS2, MOCS2-DT, ENSG00000249069,
ENSG00000280159, MCIDAS, PLPP1, ANKRD55-AS1, ERCC8, NDUFAF2, LINC02057, KIF2A, ENSG00000288643, DIMT1, TRIM23, TRAPPC13, SHLD3, SGTB, PIK3R1, SLC30A5, CENPH, ENSG00000280187, HEXB, ZBED3-AS1, PDE8B, ZBED3, JMY, MTX3, ENSG00000248569,
FAM151B, FAM151B-DT, AC026726.1, POLR3G, MBLAC2, LUCAT1, MIR2277, MCTP1, ARSK, SKIC3, ENSG00000250362, FABP5P5, ERAP1, ERAP2, LNPEP, AC009126.1, ENSG00000272523, ENSG00000289260, PJA2, ENSG00000254106, CAMK4, ENSG00000224032, SNORA13, APC, SRP19,
KCNN2, TICAM2, ENSG00000249249, COMMD10, ENSG00000271918, SEMA6A-AS2, TNFAIP8, SNCAIP-AS3, SNX24, CEP120, LOC105379158, LINC02240, GRAMD2B, PHAX, ENSG00000248799, ISOC1, ENSG00000249312, LYRM7, ENSG00000290020, CDC42SE2, CSF2, TH2LCRR, SEPTIN8, SHROOM1, HSPA4,
ENSG00000279691, AC113410.4, ENSG00000288758, ENSG00000280104, C5orf15, PPP2CA, MIR3661, ENSG00000272772, AC005355.1, DDX46, C5orf24, PITX1-AS1, FAM13B, ENSG00000246323, BRD8, KIF20A, CDC25C, HSPA9, STING1, PSD2-AS1, CYSTM1, APBB3, SLC35A4, MIR6831, SPRY4,
LINC01844, YIPF5, KCTD16, SPINK5, PCYOX1L, ENSG00000253618, CD74, RPS14, SYNPO-AS2, ANXA6, CLMAT3, LOC100652758, LINC01470, LARP1, GEMIN5, CYFIP2, RNU6-390P, AC091979.2, RNF145, IL12B, ENSG00000249738, TTC1, MIR3142HG, HMMR, NUDCD2,
WWC1, RARS1, LCP2, ENSG00000288615, FGF18, ATP6V0E1, CPLX2, ARL10, FAF2, CDHR2, FGFR4, GRK6, N4BP3, NHP2, ENSG00000289726, HNRNPAB, ENSG00000289390, ZNF354A, HNRNPH1, HMGB3P22, MAML1, MGAT1, ZFP62, AC008443.9, ENSG00000233937,
ENSG00000285578, LINC01600, LINC02521, WRNIP1, MIR4645, NQO2, ENSG00000270504, FARS2, LYRM4, NRN1, ENSG00000279368, LOC105374901, RREB1, ENSG00000238221, ENSG00000285219, PAK1IP1, C6orf52, TMEM14C, TMEM14B, TMEM14B-DT, ENSG00000272162, NEDD9, ENSG00000285639, AL353152.2, JARID2,
JARID2-AS1, DTNBP1, ATXN1, ENSG00000229931, FAM8A1, ENSG00000286885, TPMT, KDM1B, DEK, MBOAT1, ENSG00000289981, E2F3, CDKAL1, SOX4, LOC105374971, TDP2, ACOT13, C6orf62, ENSG00000288851, SLC17A1, LINC02980, H3C2, H3C3, H1-2, HFE,
ENSG00000291336, H2BC4, H2AC6, H2BC6, ENSG00000283064, H2AC7, H2BC7, ENSG00000282988, H3C7, H3C9P, BTN2A1, HMGN4, H4C9, ENSG00000290032, ENSG00000290009, H2BC14, H2AC14, H4C12, H1-5, H2BC17, H2AC17, AL121944.1, ZSCAN9, ZSCAN31, ENSG00000290051,
ENSG00000251608, LINC02569, GNL1, DHX16, MDC1, TUBB, IER3, VARS2, HLA-B, ENSG00000271581, PRRC2A, ENSG00000289375, ENSG00000289637, SNORD48, SNHG32, CFB, ENSG00000225914, HLA-DQA1, HLA-DQB1, RGL2, ENSG00000289100, CUTA, IP6K3, LEMD2, MIR7159,
HMGA1, ENSG00000288879, RPS10P13, SNRPC, PPARD, FKBP5, ARMC12, ENSG00000232909, BRPF3, ENSG00000246982, BNIP5, MTCH1, TBC1D22B, TMEM217, TMEM217B, CMTR1, CCDC167, ENSG00000204110, ENSG00000231102, UBR2, CUL7, PTK7, ENSG00000245261, MIR6780B, POLR1C,
LRRC73, YIPF3, XPO5, POLH, AL136131.2, SCIRT, SLC29A1, SLC35B2, CDC5L, CD2AP, ENSG00000270761, PTCHD4, AL353138.1, PAQR8, CILK1, LOC128031835, ZNF451, PRIM2, PTP4A1, SCAT8, COL19A1, KHDC1, EEF1A1, ENSG00000229862, CD109,
COL12A1, HMGN3, HMGN3-AS1, SH3BGRL2, IBTK, TPBG, ENSG00000286875, ME1, CYB5R4, SYNCRIP, SNORD50B, ENSG00000218313, SLC35A1, CNR1, PNRC1-DT, PM20D2, PM20D2-AS1, ASCC3, ENSG00000260000, RNA5SP211, PDSS2, CD164, AL359711.2, GPR6, SLC16A10,
REV3L, TRAF3IP2-AS1, LINC02541, ENSG00000289198, CEP85L, ENSG00000218180, MIR548H5, ENSG00000200895, ENSG00000219532, MIR548AJ1, STX7, RPS12, TBPL1, LOC128092253, MYB, LOC124901407, AHI1, AHI1-DT, BCLAF1, LOC124901408, PEX7, CCDC28A, CCDC28A-AS1, REPS1, TXLNB,
LOC100129844, ENSG00000234147, VTA1, NMBR, ENSG00000232618, FUCA2, ENSG00000257065, PLAGL1, SF3B5, STX11, UTRN, AL138916.2, ENSG00000217824, UST, ENSG00000219487, LOC124901426, ZC3H12D, GINM1, LATS1, LOC645967, RAET1K, RAET1L, PLEKHG1, AL450344.3, AL078582.1,
MTRF1L, RPL31P29, SCAF8, TFB1M, SNX9, SYTL3, EZR, AGPAT4, PACRG-AS3, ENSG00000223485, WDR27, C6orf120, ENSG00000285733, MICALL2, ENSG00000225981, MAFK, PSMG3, PSMG3-AS1, IMMP1LP3, LFNG, BRAT1, ZNF890P, ACTB, AC006483.2, FSCN1,
RNF216, EIF2AK1, RAC1, KDELR2, DAGLB, ZNF316, C1GALT1, MIOS, ENSG00000272894, GLCCI1, ENSG00000233108, AC006042.1, COXFA4, AC007029.1, ARL4A, TSPAN13, LOC105375170, AHR, LOC101927609, ENSG00000283321, ENSG00000236318, LOC101927769, ITGB8, ITGB8-AS1, ENSG00000285592,
CDCA7L, STEAP1B-AS1, IL6-AS1, SNHG26, IGF2BP3, ENSG00000289109, TRA2A, SPMIP4, SNX10, HOTAIRM1, HOXA13, ENSG00000243766, ENSG00000276609, HIBADH, AC004549.1, CREB5, ENSG00000225264, DPY19L2P3, MTURN, LOC105375216, ENSG00000290103, LSM5, NT5C3A, HERPUD2, HERPUD2-AS1,
EEPD1, STARD3NL, TRGV7, RALA, AC004837.4, CDK13, ENSG00000259826, PSMA2, MRPL32, ENSG00000256646, POLR2J4, ENSG00000273432, ENSG00000290872, AC017116.1, PGAM2, POLM, POLD2, AC013436.1, PURB, AC004854.2, MYO1G, VOPP1, NIPSNAP2, CCT6A, PSPH,
CHCHD2, CRCP, ENSG00000290090, TPST1, LOC100996437, SBDS, TYW1, ENSG00000291153, PMS2P4, AUTS2, CT66, TYW1B, SBDSP1, POM121, AC211476.2, BAZ1B, BCL7B, VPS37D, CLDN4, METTL27, LIMK1, EIF4H, RFC2, CLIP2, CASTOR2,
HIP1, TMEM120A, ENSG00000289059, CCDC146, ENSG00000214439, ENSG00000291121, ENSG00000233491, TMEM243, DBF4, SLC25A40, ADAM22, AC003991.1, GATAD1, TMBIM7P, VPS50, TFPI2, ENSG00000234695, CASD1, SLC25A13, CCZ1P1, ENSG00000284707, BHLHA15, BAIAP2L1, SMURF1, ZNF394,
ZNF3, TAF6, CNPY4, MBLAC1, AC073842.2, LAMTOR4, ENSG00000288976, CASTOR3P, PMS2P1, ENSG00000272752, ENSG00000290682, ZCWPW1, GIGYF1, SLC12A9, SLC12A9-AS1, ACHE, MUC12, MUC12-AS1, AP1S1, FIS1, ENSG00000233683, CUX1, SH2B2, ORAI2, DPY19L2P2,
KMT2E, ENSG00000239569, PUS7, LINC02577, COG5, CBLL1, CBLL1-AS1, PNPLA8, DNAJB9, THAP5, IMMP2L, DOCK4, ZNF277, IFRD1, LOC128031837, ENSG00000288640, TMEM168, SMIM30, ENSG00000289630, CAV2-DT, CAV1, ENSG00000004866, ENSG00000276100, MIR6132, ING3,
WASL, WASL-DT, HYAL4, RBM28, RNU7-27P, ENSG00000273270, ENSG00000242588, LOC392787, IRF5, TSPAN33, AHCYL2, UBE2H, ENSG00000244036, ZC3HC1, LINC-PINT, CHCHD3, RNU6-92P, EXOC4, AC008154.1, CALD1, CNOT4, CREB3L2, KIAA1549, BRAF, TRBV6-3,
CUL1, AC005229.4, EZH2, ZNF398, ZNF425, RN7SL521P, ZNF282, ZNF777, ENSG00000289470, CDK5, TMUB1, MIR3907, RHEB, GALNT11, KMT2C, FABP5P3, RBM33, RBM33-DT, AC009403.2, RNF32, RNF32-DT, LMBR1, DNAJB6, DYNC2I1, MCPH1,
MCPH1-DT, ENSG00000253695, PINX1, AF131216.5, GATA4, NEIL2, LONRF1, AP006248.6, MTUS1, XPO7, DMTN, FHIP2B, NUDT18, AC105206.1, ENSG00000285881, LOC105379321, LOC254896, ENSG00000284956, CHMP7, SLC25A37, ADAM28, PPP2R2A, BNIP3L, SDAD1P1, TRIM35,
PTK2B, EXTL3, EXTL3-AS1, INTS9, HMBOX1, SARAF, AC044849.1, DCTN6, DCTN6-DT, GSR, UBXN8, AC124067.2, AC084024.3, DDHD2, AC084024.4, PLEKHA2, GOLGA7, GPAT4, ENSG00000253133, PLAT, VDAC3, SLC20A2, MCM4, PRKDC, ENSG00000253702,
AC103769.1, AC064807.3, RB1CC1, ENSG00000288818, RP1, AC022679.2, AC018607.1, RPS20, SNORD54, ENSG00000253603, SDR16C5, RNA5SP266, ASPH, GGH, YTHDF3, ENSG00000270673, CYP7B1, AC104232.3, PDE7A, ENSG00000272192, MYBL1, PPP1R42, CSPP1, COPS5, SLCO5A1,
SLCO5A1-AS1, ENSG00000247570, TRAM1, LACTB2-AS1, LACTB2, XKR9, ENSG00000285579, KCNB2, TERF1, STAU2-AS1, STAU2, ELOC, LY96, CRISPLD1, PKIA, ZC2HC1A, ENSG00000286675, HEY1, LINC01607, MRPS28, RPS5P5, RBIS, CA2, ENSG00000253549, ENSG00000275103,
PIP4P2, RUNX1T1, NDUFAF6, PLEKHF2, CFAP418, CFAP418-AS1, NIPAL2, YWHAZ, ENSG00000253395, KLF10, ENSG00000253320, ATP6V1C1, AP003550.1, EMC2, SAMD12, ENSG00000281641, DEPTOR, ENSG00000245330, ENSG00000253819, ZHX2, ENSG00000272384, DERL1, C8orf76, ATAD2, NTAQ1,
AC135166.1, KLHL38, NDUFB9, TATDN1, LINC00964, LOC105375743, SQLE, SQLE-DT, TRIB1, CASC11, MIR1204, RNVU1-32, CYRIB, ENSG00000253720, ZFAT, TSNARE1, AC134682.1, JRK, ZFP41, ENSG00000264668, GLI4, GSDMD, CYC1, HSF1, BOP1,
SCRT1, VPS28, TONSL, RN7SL395P, ZNF34, COMMD5, ZNF250, C8orf33, ENSG00000231808, KANK1-AS1, SPATA6L, CD274, RANBP6, UHRF2, ENSG00000289185, NFIB, PSIP1, CCDC171, SAXO1, RRAGA, DENND4C, MLLT3, SMU1, NFX1, RPP25L,
GALT, ENSG00000258728, SPATA31G1, VCP, PIGO, PIGO-AS1, LOC101926948, TMEM8B, HINT2, CLTA, MELK, ZBTB5, SLC25A51, ALDH1B1, ENSG00000232815, PTAR1, ENSG00000289159, ENSG00000270954, RFK, GCNT1, TLE4, UBQLN1, UBQLN1-AS1, KIF27, SLC28A3,
LINC02843, CKS2, BICD2, MIRLET7A1HG, ZNF169, LINC02603, ENSG00000158169, ZNF367, ZNF510, CTSV, TDRD7, AL512590.3, PTCSC2, ANP32B, NIPSNAP3A, FKTN, FKTN-AS1, AL807761.3, RAD23B, RPL31P43, TMEM245, PALM2AKAP2, TXN, MUSK, SLC31A2,
BSPRY, HDHD3, ALAD, AKNA, WHRN, TNFSF15, AL157829.1, CNTRL, AL513122.2, PTGS1, DENND1A, AC006450.1, NR6A1, ENSG00000236643, OLFML2A, WDR38, RABEPK, HSPA5, HSPA5-DT, MAPKAP1, ZBTB34, LRSAM1, RPL12, STXBP1, TTC16,
PTRH1, FPGS, AL360268.1, ENSG00000234771, PTGES2, PTGES2-DT, LCN2, BBLN, CIZ1, TRUB2, COQ4, TMSB4XP4, CERCAM, GLE1, SPTAN1, LOC101929270, ZER1, LRRC8A, KYAT1, NUP188, DOLK, ENSG00000204055, AL353803.5, LINC01503, TOR1B,
AL158207.2, FNBP1, ASS1, RAPGEF1, GTF3C4, DDX31, AL445645.1, GTF3C5, LOC105376306, MED22, RPL7A, ADAMTS13, CACFD1, SARDH, LINC01502, TMEM250, CCDC187, DNLZ, SNAPC4, SEC16A, C9orf163, TPRN, NELFB, PNPLA7, MRPL41,
EHMT1, ARRDC1-AS1, ENSG00000169093, STS, PIGA, ENSG00000289237, LOC124905270, PHKA2, ENSG00000286724, PDHA1, RPS6KA3, SMS, PRDX4, ZFX, ZFX-AS1, MAGEB3, TASL, GK, TMEM47, DYNLT3, MID1IP1, AF241728.2, BCOR, CXorf38, USP9X,
SLC9A7, UBA1, MIR4769, CFP, ENSG00000283743, SLC38A5, HDAC6, PQBP1, TIMM17B, ENSG00000279422, PPP1R3F, ENSG00000286181, ENSG00000290184, ENSG00000224556, SMC1A, RIBC1, PHF8, MAGEH1, MIR4536-2, MIR4536-1, UBQLN2, ARHGEF9, MSN, TAF1, COX7B,
PGK1, ATP7A, ENSG00000248503, ARMCX4, MORF4L2, ENSG00000231154, TMSB15B, ENSG00000231728, ENSG00000288597, ZCCHC18, TSC22D3, MIR3978, AMOT, PLS3, WDR44, SLC25A43, SEPTIN6, ENSG00000279601, NKAP, ENSG00000282933, CUL4B, UTP14A, ENOX2, RAP2C, RAP2C-AS1,
PABIR3, ENSG00000291054, MTMR1, CD99L2, HMGB3, PNMA6E, ARHGAP4, TMEM187, IRAK1, MIR718, FLNA, TAFAZZIN, GDI1, LAGE3, G6PD, F8, H2AB1, F8A1, CMC4, CLIC2, MTCO3P12, MTATP8P1, MTATP6P1, KLHL17, NOC2L,
PLEKHN1, HES4, ISG15, AL645608.1, AGRN, LOC100288175, C1orf159, TNFRSF18, AL162741.1, UBE2J2, ACAP3, PUSL1, AL139287.1, DVL1, AURKAIP1, CCNL2, MRPL20-AS1, MRPL20, TMEM278, ATAD3A, TMEM240, SSU72, SSU72-AS1, MIB2, AL691432.2,
CDK11B, FO704657.1, TMEM52, SKI, LOC124903824, AL139246.5, TNFRSF14, ENSG00000238164, ENSG00000289610, TPRG1L, AL513320.1, LRRC47, CEP104, DFFB, KCNAB2, NPHP4, ICMT, ICMT-DT, GPR153, HES2, PHF13, LOC124900452, ENSG00000270282, MIR6728, ENSG00000289914,
SLC25A33, TMEM201, CLSTN1, UBE4B, AL354956.1, CASZ1, FBXO6, DRAXIN, RNU5E-1, AL021155.5, KIAA2013, MIIP, RPL23AP89, AC254633.1, RNA5SP41, PRDM2, EFHD2, LOC124903852, CTRC, CASP9, SCARNA21B, AGMAT, ENSG00000235084, ENSG00000237301, PLEKHM2,
FBLIM1, AL355994.3, FAM131C, AL451042.1, AL109627.1, ENSG00000285853, ENSG00000268869, MST1L, ENSG00000290851, RNU1-2, BX284668.6, ENSG00000290122, LINC02783, ENSG00000290096, MIR4695, ALDH4A1, IFFO2, MRTO4, EMC1, TMCO4, CAMK2N1, DDOST, SH2D5, AL663074.1, HP1BP3,
RNU7-200P, MIR1256, EIF4G3, ECE1, ECE1-AS1, ALPL, RAP1GAP, ENSG00000285752, ZBTB40, TEX46, RNU6-514P, RNU6-135P, LUZP1, ENSG00000289014, AL109936.6, HNRNPR, E2F2, LOC107984928, LYPLA2, MYOM3, ENSG00000232298, RCAN3, SRRM1, AL445648.1, AL445471.2,
RSRP1, AL031432.3, MAN1C1, ENSG00000255054, MTFR1L, AL020996.1, AUNIP, AL033528.2, PDIK1L, DHDDS, HMGN2, AL512408.1, ZDHHC18, GPN2, TENT5B, AL445490.1, STX12, EYA3, ENSG00000228943, PTAFR, PHACTR4, SNHG3, ENSG00000229388, AL360012.1, RNU11,
GMEB1, YTHDF2, ENSG00000289291, AL009181.1, SRSF4, MECR, PTPRU, AC092265.1, LINC01778, SDC3, ENSG00000215900, SERINC2, PEF1, ENSG00000235790, AC114488.3, AL354919.2, SPOCD1, AL136115.3, KPNA6, TXLNA, IQCC, ENSG00000224066, EIF3I, TMEM234, HDAC1,
MARCKSL1, BSDC1, NHSL3, TMEM54, RNF19B, AK2, ZNF362, MIR3605, PHC2, SMIM12, DLGAP3, ZMYM6, ENSG00000271741, ZMYM4, RN7SL503P, AGO4, AGO1, STK40, OSCP1, ZC3H12A, LITATS1, SNIP1, RSPO1, MANEAL, YRDC,
C1orf122, MTF1, ENSG00000230955, SF3A3, POU3F1, MIR3659HG, RRAGC-DT, MACF1, OXCT2P1, OXCT2, BMP8B, LOC101929536, LOC130932201, MYCL, CAP1, ENSG00000213172, SMAP2, ZFP69B, ZFP69, RIMS3, NFYC, ENSG00000272145, EDN2, HIVEP3, ENSG00000287587,
FOXJ3, RIMKLA, PPIH, YBX1, ENSG00000285728, P3H1, C1orf50, ENSG00000283580, ENSG00000288955, AL139289.3, HYI, HYI-AS1, PTPRF, KDM4A, ENSG00000284989, ST3GAL3-AS1, IPO13, ENSG00000288573, B4GALT2, OOSP1P1, ERI3, RNU6-369P, RNU5F-1, KIF2C, RNU5E-6P,
LINC01144, GPBP1L1, KLHL27, PIK3R3, LURAP1, LRRC41, UQCRH, ENSG00000291138, EFCAB14, LINC00853, ENSG00000225506, ENSG00000290081, STIL, CMPK1, ENSG00000279096, SPATA6, RPL21P25, EPS15, TXNDC12, BTF3L4, ORC1, PRPF38A, AL591167.1, ENSG00000233664, ZYG11B,
ZYG11A, CPT2, CZIB, CZIB-DT, LRP8, ENSG00000225675, GLIS1, DIO1, TTC4, PLPP3, AL445193.2, OMA1, AL035411.3, JUN, LOC101926907, ENSG00000290013, AC093424.1, AC099791.3, USP1, AL162400.1, LINC00466, ENSG00000286429, ENSG00000116652, PGM1, RAVER2,
LINC01359, AL357078.2, ENSG00000288804, AK4, LEPR, LEPROT, SLC35D1, IL12RB2, DEPDC1, DEPDC1-AS1, CTH, PTGER3, LRRIQ3, FPGT, FPGT-TNNI3K, ACADM, ENSG00000230863, RABGGTB, SNORD45C, AC104458.1, ZZZ3, USP33, FUBP1, DNAJB4, AC103591.3,
AL606519.1, AL157944.1, TTLL7, LOC124904808, CTBS, ENSG00000289881, LINC01555, SSX2IP, SYDE2, C1orf52, ZNHIT6, CLCA2, SH3GLB1, CLCA4-AS1, HS2ST1, SELENOF, LMO4, PKN2, PKN2-AS1, GBP3, GBP4, AC099063.4, GBP1P1, LRRC8C, LRRC8C-DT,
ENSG00000271949, LRRC8D, ZNF326, ENSG00000228175, ENSG00000287372, ENSG00000225446, LINC02609, HFM1, CDC7, GFI1, LOC124900443, RPL36AP11, FNBP1L, AL049796.1, DNTTIP2, ABCD3, AC118469.2, RWDD3, RWDD3-DT, AL683887.1, PTBP2, DPYD, SNX7, ENSG00000280040, PALMD,
AGL, SLC71A1, ENSG00000288826, TRMT13, SASS6, DBT, ENSG00000230287, AC099670.3, ENSG00000230946, DPH5, DPH5-DT, LOC101928334, S1PR1, ENSG00000225938, VAV3, SLC25A24, AL359258.2, ENSG00000280186, EEIG2, HENMT1, AL160171.1, PRPF38B, ENSG00000290126, GPSM2, ENSG00000228054,
TMEM167B, TMEM167B-DT, ENSG00000251484, SARS1, ATXN7L2, CYB561D1, AMIGO1, AL355310.1, AMPD2, GNAT2, ENSG00000235045, GSTM4, GSTM1, ENSG00000228420, RBM15, RBM15-AS1, ENSG00000273373, KCNA2, CEPT1, DRAM2, CIMAP3, WDR77, ATP5PB, WNT2B, RHOC,
ENSG00000261595, TAFA3, RPS15P1, MAGI3, RSBN1, AL137856.1, AL591742.2, CSDE1, SIKE1, ATP1A1, RNU6-817P, ATP1A1-AS1, AL390066.1, MIR548AC, MIR320B1, MAN1A2, TENT5C, LOC105378933, AL139420.2, AL359915.1, LINC01780, NOTCH2P1, RNVU1-4, RNVU1-23, ENSG00000233586,
AC246785.3, ENSG00000290121, PDZK1, ITGA10, LIX1L-AS1, RBM8A, ENSG00000280778, ENSG00000289565, HJV, ENSG00000287978, BCL9, ACP6, AC241644.3, ENSG00000274020, ENSG00000280649, ENSG00000285062, ENSG00000286185, NOTCH2NLC, H2BC18, OTUD7B, APH1A, C1orf54, TARS2, FALEC, MIR4257,
RN7SL600P, GOLPH3L, RNU6-1309P, RPS27AP6, SETDB1, C1orf56, CDC42SE1, MLLT11, GABPB2, PIP5K1A, PSMD4, MRPL9, OAZ3, AL589765.6, RORC, S100A11, FLG-AS1, LCE3E, LCE3D, LCE1C, S100A12, RN7SL44P, ENSG00000238279, BX470102.2, SNAPIN,
ILF2, CRTC2, JTB, JTB-DT, RAB13, ENSG00000285641, MIR5698, CFAP141, IL6R, UBE2Q1-AS1, CHRNB2, LOC107985206, PMVK, AL451085.1, PYGO2, ENSG00000271380, ZBTB7B, EFNA4, EFNA4-EFNA3, HCN3, ASH1L-AS1, AL353807.2, DAP3, YY1AP1, GON4L,
SYT11, RIT1, MEX3A, SEMA4A, SLC25A44, PMF1, PMF1-BGLAP, BGLAP, ENSG00000288835, ENSG00000289593, BCAN-AS2, HDGF, AL590666.5, NTRK1, INSRR, LRRC71, MIR765, ETV3L, ETV3, FCRL5, CD1D, AL138899.1, IFI16, CADM3, ACKR1,
FCER1A, OR10J6P, CFAP45, LINC01133, PIGM, AL121987.1, KCNJ10, IGSF8, ATP1A4, PEX19, F11R, ENSG00000232879, TSTD1, ENSG00000270149, KLHDC9, PFDN2, NIT1, USP21, AL590714.1, ADAMTS4, TOMM40L, CFAP126, ENSG00000288670, AL592295.4, AL592295.5,
AL831711.1, DUSP12, OLFML2B, C1orf226, ENSG00000259788, RGS4, NUF2, RGS5, LOC127814295, LOC124904671, ENSG00000238022, LRRC52, RPS2P10, MGST3, ALDH9A1, ENSG00000215838, ENSG00000224358, UCK2, FAM78B, LINC01363, ENSG00000272205, CREG1, RCSD1, AL031733.2, MPZL1,
Z99943.1, ENSG00000250762, SFT2D2, ENSG00000227722, AL031726.2, SLC19A2, Z99572.1, ENSG00000288139, FMO1, METTL13, TNFSF4, PRDX6, KLHL20, ZBTB37, GAS5, SERPINC1, RC3H1, RC3H1-DT, CACYBP, LOC105371622, COP1, ENSG00000236021, LOC100129734, RASAL2, RASAL2-AS1,
C1orf220, ABL2, SOAT1, TOR1AIP1, AL353708.3, CEP350, AL353708.1, RPSAP16, AL390718.1, QSOX1, LHX4, XPR1, KIAA1614, IER5, ENSG00000289589, LAMC1, NMNAT2, SMG7, C1orf21, C1orf21-DT, AL078645.1, RNF2, GS1-204I12.4, TPR, ENSG00000228238,
ENSG00000235083, AL591504.1, AL591504.2, LOC107985241, CFH, ENSG00000289697, ZBTB41, ENSG00000290127, DENND1B, C1orf53, LHX9, NEK7, ZNF281, LOC124900414, TMEM9, CSRP1, IPO9, IPO9-AS1, TIMM17A, RNPEP, ENSG00000232296, ARL8A, PTPN7, KDM5B, ENSG00000224671,
LINC00303, REN, ENSG00000236779, ENSG00000240219, RBBP5, DSTYK, TMCC2, MIR135B, CDK18, ELK4, SLC45A3, AL713965.1, RAB7B, RUMY1, SRGAP2, IKBKE-AS1, DYRK3, DYRK3-AS1, IL10, IL20, PFKFB2, C4BPB, AL445493.2, ENSG00000237074, CR1L,
CD46P1, ENSG00000289071, MIR205HG, AL023754.2, ENSG00000224260, HSD11B1, IRF6, ENSG00000289700, UTP25, SERTAD4, RNU5A-8P, AL034351.3, BPNT2P1, KCNH1, ENSG00000234233, SLC30A1, ENSG00000288738, NTRAS, NEK2, PPP2R5A, PACC1, NENF, LOC105372906, ATF3, VASH2,
ANGEL2, RPS6KC1, ENSG00000283518, SMYD2, LINC01653, RRP15, LYPLAL1, LYPLAL1-DT, ENSG00000228536, IARS2, ENSG00000270708, HLX, HLX-AS1, ENSG00000289142, HHIPL2, TAF1A, TAF1A-AS1, DISP1, AL929091.1, LOC124904522, CAPN8, RN7SKP49, FBXO28, DEGS1, LOC101927164,
LBR, ENSG00000234476, AC092811.1, RNU6-1304P, TMEM63A, MIR6741, ENSG00000213032, LINC01703, ENSG00000270598, ACBD3, PARP1, ITPKB-IT1, LOC124904530, PSEN2, ENSG00000288674, AL353689.2, PRSS38, ARF1, TRIM11-AS1, TRIM11, H2AC25, H2BC26, RNF187, ENSG00000279306, RNA5SP18,
CCSAP, RN7SKP276, NUP133, ENSG00000223635, ABCB10, ENSG00000229367, URB2, TAF5L, GALNT2, PGBD5, LOC124904544, TTC13, ARV1, MIR1182, FAM89A, TSNAX, TSNAX-DT, TSNAX-DISC1, ENSG00000287856, DISC1-IT1, MAP10, MAP3K21, LOC124904553, AL122008.1, ENSG00000236244,
COA6, COA6-AS1, AL161640.2, ENSG00000289057, AL160408.2, IRF2BP2, LINC01132, SNORA14B, B3GALNT2, GNG4, AL139161.1, ENSG00000235371, GPR137B, ERO1B, EDARADD, ENO1P1, HEATR1, MIR4428, OPN3, CHML, AL133390.1, ENSG00000213026, RN7SKP12, ENSG00000224727, LINC02774,
ADSS2, DRC8, ENSG00000272195, TFB2M, CNST, RPL7AP82, SCCPDH, ZNF496, ZNF496-DT, ENSG00000289728, NLRP3, OR2T7, SH3BP5L, MIR3124, LARP4B, LARP4B-DT, GTPBP4, AL359878.1, PFKP, ENSG00000278419, PITRM1, KLF6, ENSG00000288755, AL513303.1, ENSG00000233117,
MANCR, AKR1C3, UCN3, ENSG00000242147, ENSG00000270427, FBH1, ANKRD16, LOC107984202, LINC00707, ENSG00000238266, LINC00706, ENSG00000285845, ENSG00000270811, LINC02642, KIN, ATP5F1C, GATA3-AS1, CELF2, ENSG00000289920, DHTKD1, ENSG00000289395, MIR4480, MCM10, SEPHS1, ENSG00000289585,
MIR4293, FAM107B, DCLRE1C, RPP38, RPP38-DT, NMT2, FAM171A1, MINDY3, PTER, RSU1, LOC105376435, TRDMT1, VIM-AS1, STAM, STAM-DT, SLC39A12-AS1, CACNB2, LINC02643, OTUD1, AL512603.2, ENSG00000277563, RN7SKP241, THNSL1, ENSG00000236894, PDSS1,
SELENOOLP, ENSG00000279212, AL160291.1, AL355376.1, SVIL-AS1, LOC105376473, LOC124902403, MTPAP, RN7SL63P, AL359546.1, ARHGAP12, ENSG00000233825, ITGB1, RPL37P18, MIR3611, CCNY, ENSG00000271335, ENSG00000290535, SEPTIN7P9, BMS1, CSGALNACT2, CSGALNACT2-DT, RNU6ATAC11P, ENSG00000230555, ZNF239,
ENSG00000237590, AL137026.1, ENSG00000277288, TMEM72-AS1, AL353801.3, RASSF4, DEPP1, ZNF22-AS1, ZNF22, ZNF488, AC245041.2, FRMPD2, ENSG00000248682, HMGB1P50, OGDHL, AC069547.2, SGMS1, ENSG00000226200, PRKG1, LOC105378305, MBL2, ENSG00000223841, ENSG00000232115, UBE2D1, TFAM,
CCDC6, ANK3, AL592430.2, ENSG00000289834, ADO, AC067751.1, EGR2, ENSG00000289487, LRRTM3, ENSG00000289325, MYPN, HNRNPH3, PBLD, RUFY2, SLC25A16, CCAR1, KIFBP, SRGN, MACROH2A2, SAR1A, PPA1, EIF4EBP2, SGPL1, ENSG00000289738, PCBD1,
UNC5B-AS1, CDH23-AS1, PSAP, AC022392.1, ASCC1, ANAPC16, MICU1, MCU, MRPS16, ENSG00000227540, SYNPO2L, BMS1P4-AGAP5, GLUD1P3, BMS1P4, ENSG00000290737, CHCHD1, ENSG00000288823, NDST2, ADK, ENSG00000232342, SAMD8, COMTD1, AC010997.3, ENSG00000225652, RNA5SP321,
ENSG00000277981, POLR3A, RPS24, ZCCHC24, ANXA11, PRXL2A, TSPAN14, ENSG00000226659, SH2D4B, LINC02650, GHITM, AL603756.1, CERNA2, ENSG00000280134, GRID1-AS2, KLLN, MLDHR, LOC105378415, ANKRD22, STAMBPL1, AL391704.2, ANKRD1, HECTD2, FGFBP3-AS1, FGFBP3,
BTAF1, CPEB3, MARCHF5, HHEX, CYP26A1, SORBS1, ALDH18A1, CC2D2B, ENTPD1-AS1, CCNJ, ZNF518A, AC021037.1, TM9SF3, PIK3AP1, LCOR, FRAT2, ENSG00000225850, AL355490.2, PGAM1, MMS19, UBTD1, ANKRD2, ZFYVE27, GOLGA7B, GOLGA7B-DT,
R3HCC1L, AL139241.1, LOXL4, HPS1, HPS1-AS1, ENSG00000289758, COX15, CUTC, ENSG00000285932, DNMBP, BLOC1S2, SCD, ENSG00000231188, OLMALINC, ENSG00000289301, PAX2, SLF2, AL138762.1, SEMA4G, AL133215.1, LZTS2, ENSG00000288844, LBX1-AS1, FBXW4, AC010789.2,
FGF8, LDB1, PITX3, PSD, MIR146B, ACTR1A, ENSG00000272933, BORCS7, ENSG00000270316, AL358790.1, CNNM2, LOC107984265, NT5C2, CALHM2, ENSG00000234699, ENSG00000289972, SH3PXD2A-AS1, STN1, ENSG00000228261, ITPRIP, CFAP58, CFAP58-DT, SORCS3, XPNPEP1, ADD3,
ADD3-AS1, SNRPGP12, MXI1, SMNDC1, RBM20, ENSG00000289954, PDCD4, ENSG00000203497, ACSL5, ZDHHC6, VTI1A, TCF7L2, MIR4483, ABLIM1, FHIP2A, HSPA12A, LINC00867, ENSG00000225155, AL139407.1, CACUL1, RPL17P36, RGS10, BAG3, INPP5F, RN7SL846P,
MCMBP, PLPP4, AL731566.3, TACC2, FAM24B-CUZD1, FAM24B, C10orf88B, PSTK, FAM53B, EEF1AKMT2, ENSG00000258539, ABRAXAS2, AL731577.2, ENSG00000289280, BCCIP, UROS, FANK1-AS1, C10orf90, C10orf143, TCERG1L, PPP2R2D, AL162274.2, AL162274.1, STK32C, LRRC27,
PWWP2B, INPP5A, ADAM8, TUBGCP2, ZNF511, ZNF511-PRAP1, PRAP1, MIR6743, PSMD13, ENSG00000289568, PGGHG, AC136475.3, IFITM2, ENSG00000288681, IFITM1, SIGIRR, PTDSS2, RNH1, GATD1, GATD1-DT, CEND1, SLC25A22, PANO1, PIDD1, RPLP2,
PNPLA2, CRACR2B, AP2A2, BRSK2, CTSD, AC068580.1, ENSG00000250644, SYT8, MIR4686, TSSC4, AC131971.1, CARS1, AC108448.3, RNU7-50P, TRIM68, OR52J2P, AC022762.2, CAVIN3, ARFIP2, TIMM10B, ENSG00000283977, TPP1, AC091564.6, ZNF215, CYB5R2,
EIF3F, LMO1, STK33, ENSG00000255159, AKIP1, TMEM9B, ENSG00000254860, DENND5A, RPL21P97, LINC02709, LOC101928008, MICAL2, TEAD1, ENSG00000290083, BTBD10, AC021269.3, FAR1, RRAS2, CALCB, PIK3C2A, NUCB2, NCR3LG1, AC124798.2, KCNJ11, MRGPRX3

Transcription factor: NFKB1 (nuclear factor kappa B subunit 1)
